Set: Rhinovirus A98 2C
Species: Homo sapiens
Database: Enrichr library Virus-Host PPI P-HIPSTer 2020
Set type: human proteins that interact, or are predicted to interact, with a virus or viral protein
Resource: http://phipster.org/

Genes (22):
ATAD3A, ATM, BRCA1, ELAVL1, GRB2, PSMC2, PSMC4, SFN, SRC, STAT1, STAT3, TAP2, TERF1, TERF2, TK1, VCP, YWHAB, YWHAE, YWHAG, YWHAH, YWHAQ, YWHAZ
